Relations of Homo sapiens CLCN7 in curated interaction databases, through Pathway Commons

CLCN7 interacts with ACP2 (BioGRID) [PMID 33961781]; ANPEP (BioGRID) [PMID 34709727]; AQP7 (IntAct/BioGRID) [PMID 32296183]; ARF6 (BioGRID) [PMID 34079125]; ATP2A1 (BioGRID) [PMID 34079125]; ATP6AP2 (IntAct/BioGRID) [PMID 26496610]; B3GAT1 (BioGRID) [PMID 34079125]; BCAP31 (BioGRID) [PMID 34079125]; BET1 (IntAct/BioGRID) [PMID 29568061]; BIRC7 (IntAct/BioGRID) [PMID 26186194, 28514442, 33961781]; BLVRA (BioGRID) [PMID 35271311]; C3orf52 (BioGRID) [PMID 33961781]; CA9 (BioGRID) [PMID 28692057]; CAV1 (BioGRID) [PMID 34079125]; CD44 (IntAct/BioGRID) [PMID 28514442, 33961781]; CD53 (IntAct/BioGRID) [PMID 32296183]; CDC42 (BioGRID) [PMID 31871319]; CDH1 (IntAct/BioGRID) [PMID 34591612]; CGAS (BioGRID) [PMID 30471916]; CLEC4E (BioGRID) [PMID 34709727]; CREB3 (IntAct/BioGRID) [PMID 21516116]; CTDSPL (IntAct/BioGRID) [PMID 27880917]; CTXN1 (BioGRID) [PMID 33961781]; CYB5B (BioGRID) [PMID 33961781]; DERL1 (BioGRID) [PMID 34079125].
CLCN7 interacts with DNAJC5 (BioGRID) [PMID 33957083]; DPP4 (BioGRID) [PMID 34709727]; ELOVL5 (BioGRID) [PMID 34079125]; EMD (BioGRID) [PMID 34079125]; FAM177A1 (IntAct/BioGRID) [PMID 26186194, 28514442, 33961781]; GDAP1 (IntAct/BioGRID) [PMID 32296183]; GET1 (IntAct/BioGRID) [PMID 32296183]; GJD3 (BioGRID) [PMID 34079125]; GLE1 (IntAct) [PMID 32814053]; GOLT1B (IntAct/BioGRID) [PMID 26496610]; GORASP1 (BioGRID) [PMID 34079125]; HLA-DRA (BioGRID) [PMID 33961781]; HSD17B11 (BioGRID) [PMID 34079125]; HSD3B7 (BioGRID) [PMID 34079125]; IFITM1 (BioGRID) [PMID 34709727]; IFITM3 (BioGRID) [PMID 34709727]; INS (BioGRID) [PMID 32457219]; KCNN3 (IntAct/BioGRID) [PMID 32296183]; KRAS (IntAct/BioGRID) [PMID 30194290, 34079125]; LAMP1 (BioGRID) [PMID 34079125]; LAMP2 (IntAct/BioGRID) [PMID 21527911, 34079125]; LAMP3 (BioGRID) [PMID 34079125]; LAMTOR1 (BioGRID) [PMID 34079125]; LGALS8 (IntAct/BioGRID) [PMID 26186194, 28514442, 33961781]; LGALS9B (BioGRID) [PMID 33961781].
CLCN7 interacts with LHFPL5 (IntAct/BioGRID) [PMID 32296183]; LMAN1 (BioGRID) [PMID 34079125]; LMNA (BioGRID) [PMID 24623722, 32344865, 34079125]; LMNB1 (BioGRID) [PMID 34079125]; LRRC55 (BioGRID) [PMID 33961781]; LYPD3 (IntAct/BioGRID) [PMID 26186194, 28514442, 33961781]; LYVE1 (IntAct/BioGRID) [PMID 32296183]; MANSC1 (IntAct/BioGRID) [PMID 28514442, 33961781]; MARCKS (BioGRID) [PMID 34079125]; MBLAC2 (IntAct/BioGRID) [PMID 28514442, 33961781]; MCOLN3 (IntAct/BioGRID) [PMID 26186194, 28514442, 33961781]; MTDH (BioGRID) [PMID 22199357]; MYO6 (IntAct/BioGRID) [PMID 29467281]; NKAIN1 (BioGRID) [PMID 33961781]; NPC1 (BioGRID) [PMID 33144569]; NRAS (IntAct/BioGRID) [PMID 30194290, 30639242]; NUP155 (BioGRID) [PMID 34079125]; OPRM1 (IntAct/BioGRID) [PMID 32296183]; OR10H2 (BioGRID) [PMID 33961781]; OSTM1 (IntAct/BioGRID/HPRD) [PMID 16525474, 32749217, 32851177, 33961781, 35271311]; OTULINL (BioGRID) [PMID 31056421]; PACS1 (BIND/HPRD) [PMID 15692563]; PANX1 (BioGRID) [PMID 34079125]; PCDHGC4 (BioGRID) [PMID 33961781]; PMEL (IntAct/BioGRID) [PMID 28514442, 33961781].
CLCN7 interacts with PTEN (IntAct) [PMID 34591642]; RAB11A (BioGRID) [PMID 34079125]; RAB2A (BioGRID) [PMID 34079125]; RAB35 (BioGRID) [PMID 34079125]; RAB3B (BioGRID) [PMID 34079125]; RAB4A (BioGRID) [PMID 34079125]; RAB5A (BioGRID) [PMID 34079125]; RAB5C (IntAct/BioGRID) [PMID 26496610, 34079125]; RAB7A (BioGRID) [PMID 34432599]; RAB9A (IntAct/BioGRID) [PMID 29568061, 34079125]; RAC1 (BioGRID) [PMID 31871319]; RAC2 (BioGRID) [PMID 31871319]; RAC3 (BioGRID) [PMID 31871319]; RHOA (BioGRID) [PMID 31871319]; RHOB (BioGRID) [PMID 31871319, 34079125]; RHOC (BioGRID) [PMID 31871319]; RHOD (BioGRID) [PMID 31871319]; RHOF (BioGRID) [PMID 31871319]; RHOG (BioGRID) [PMID 31871319]; RHOH (BioGRID) [PMID 31871319]; RHOJ (BioGRID) [PMID 31871319]; RHOQ (BioGRID) [PMID 31871319]; RHOU (BioGRID) [PMID 31871319]; RND2 (BioGRID) [PMID 31871319]; RNF13 (IntAct/BioGRID) [PMID 26186194, 28514442, 33961781].
CLCN7 interacts with RPN1 (BioGRID) [PMID 32788342, 34079125]; RPN2 (BioGRID) [PMID 34079125]; RXFP1 (BioGRID) [PMID 33961781]; RYBP (IntAct) [PMID 34316702]; SAMD1 (IntAct/BioGRID) [PMID 26496610]; SEC61B (BioGRID) [PMID 34079125]; SEC62 (BioGRID) [PMID 34079125]; SLC15A4 (BioGRID) [PMID 35271311]; SLC33A1 (IntAct/BioGRID) [PMID 26496610]; SLC38A7 (IntAct/BioGRID) [PMID 32296183]; SLC66A2 (IntAct/BioGRID) [PMID 32296183]; SPRED1 (IntAct) [PMID 32814053]; SSR1 (BioGRID) [PMID 34079125]; ST7 (BioGRID) [PMID 29395067]; STK25 (BioGRID) [PMID 35271311]; STX4 (BioGRID) [PMID 34079125]; STX6 (BioGRID) [PMID 34079125]; STX7 (BioGRID) [PMID 34079125]; TCTN3 (IntAct/BioGRID) [PMID 26638075]; TENT5A (IntAct/BioGRID) [PMID 26496610]; TGOLN2 (IntAct/BioGRID) [PMID 29568061]; TLCD4 (IntAct/BioGRID) [PMID 32296183]; TMEM17 (IntAct/BioGRID) [PMID 26638075]; TMEM179B (IntAct/BioGRID) [PMID 32296183]; TMEM216 (IntAct/BioGRID) [PMID 26638075].
CLCN7 interacts with TMEM47 (BioGRID) [PMID 33961781]; TMEM63B (IntAct/BioGRID) [PMID 26496610]; TMPRSS11B (BioGRID) [PMID 34709727]; TMPRSS2 (BioGRID) [PMID 34709727]; TMPRSS4 (BioGRID) [PMID 34709727]; TNFRSF10A (BioGRID) [PMID 33961781]; TOP3B (BioGRID) [PMID 35748872]; TP53 (BioGRID) [PMID 32807901]; TRIM25 (BioGRID) [PMID 29117863]; TRIM67 (BioGRID) [PMID 36215168]; TTYH1 (BioGRID) [PMID 33961781]; UBC (IntAct) [PMID 26496610]; UBE2A (BioGRID) [PMID 28031328]; VAC14 (IntAct/BioGRID) [PMID 28514442, 33961781]; XRCC3 (IntAct/BioGRID) [PMID 26496610]; ZNF585A (BioGRID) [PMID 26496610].
CLCN7 is in a complex with OSTM1 (IntAct) [PMID 14681455, 21527911, 32851177].